GO term: [2Fe-2S] cluster assembly
Species: Rattus norvegicus
Database: Gene Ontology annotations
Description: The incorporation of two iron atoms and two sulfur atoms into an iron-sulfur cluster.
Identifier: GO:0044571
Synonyms: 2Fe-2S cluster assembly
Parent terms: is a iron-sulfur cluster assembly
Aspect: biological process
Evidence codes: IEA electronic annotation; ISO sequence orthology; ISS sequence or structural similarity

Genes annotated directly (7):
- Glrx3 (glutaredoxin 3): involved in, ISS; IEA; ISO
- Glrx5 (glutaredoxin 5): involved in, IEA; ISO
- Iscu (iron-sulfur cluster assembly enzyme): involved in, IEA; ISO
- Nfs1 (NFS1 cysteine desulfurase): involved in, IEA; ISS; ISO
- Hscb (HscB mitochondrial iron-sulfur cluster co-chaperone): involved in, IEA
- Fdx2 (ferredoxin 2): involved in, IEA; ISO
- Fxn (frataxin): involved in, ISS; ISO

Genes annotated directly: involved in, ISO (4):
- Bola2 (bolA family member 2)
- Lyrm4 (LYR motif containing 4)
- Bola2l2 (bolA family member 2 like 2)
- Ndufab1 (NADH:ubiquinone oxidoreductase subunit AB1)
